# BML-210

Organism: Homo sapiens
Source: DGIdb

Targets (11):
- HDAC5 (histone deacetylase 5): DTC
- HDAC1 (histone deacetylase 1): DTC
- HDAC7 (histone deacetylase 7): DTC
- HDAC8 (histone deacetylase 8): DTC
- HDAC3 (histone deacetylase 3): DTC
- HDAC11 (histone deacetylase 11): DTC
- HDAC4 (histone deacetylase 4): DTC
- HDAC2 (histone deacetylase 2): DTC
- HDAC9 (histone deacetylase 9): DTC
- HDAC6 (histone deacetylase 6): DTC
- HDAC10 (histone deacetylase 10): DTC
